# WZ3105

Organism: Homo sapiens
Source: Harmonizome dataset LINCS KinomeScan Kinase Inhibitor Targets
Set type: small molecule
Association: kinase-small molecule associations by percent inhibition of kinase by small molecule
Measurement: chemical bioactivity

Genes (18):
CSNK1E, CLK2, ULK1, CSNK1D, CLK1, CSNK1A1L, IRAK1, ULK2, FLT3, MAP3K3, SRC, CLK4, NTRK2, CSNK1G3, GRK7, DMPK, CLK3, ROCK2
